Organism: Homo sapiens
Source: miEAA, NPInter mature

microRNAs (33):
hsa-miR-1271-3p, hsa-miR-130a-3p, hsa-miR-130b-3p, hsa-miR-142-3p, hsa-miR-182-3p, hsa-miR-186-3p, hsa-miR-190a-5p, hsa-miR-19b-1-5p, hsa-miR-28-3p, hsa-miR-301a-3p, hsa-miR-301b-3p, hsa-miR-30b-3p, hsa-miR-30d-3p, hsa-miR-30e-3p, hsa-miR-3139, hsa-miR-331-3p, hsa-miR-338-3p, hsa-miR-340-5p, hsa-miR-3666, hsa-miR-369-3p, hsa-miR-384, hsa-miR-4295, hsa-miR-433-3p, hsa-miR-452-3p, hsa-miR-454-3p,
hsa-miR-4676-3p, hsa-miR-488-3p, hsa-miR-495-3p, hsa-miR-543, hsa-miR-5688, hsa-miR-708-3p, hsa-miR-892c-3p, hsa-miR-96-5p

microRNA set: DEPDC1
